Gene list: Sterility due to immotile flagella
Species: Homo sapiens
Database: Enrichr library Rare Diseases GeneRIF ARCHS4 Predictions
Set type: genes associated with a disease
Resource: https://www.ncbi.nlm.nih.gov/gene/about-generif

Genes (200):
CIMIP1, CNGA4, UBXN10, CCDC146, GAS2L2, DUOX1, SCGB1A1, ODAD1, CAPN9, DNAH2, MARCHF10, SAXO2, FRMPD2, CROCC, CFAP77, DRC9, MAPK15, SERPINB11, CFAP144, DNAI2, SRD5A2, TPPP3, CIMIP2B, FAM216B, ABCA13,
ERICH3, CETN2, RIBC1, BBOF1, TMEM190, ECRG4, TOGARAM2, AK8, TTLL10, CCDC40, MS4A8, CAPS, DNAAF1, SPEF1, CLXN, SPATA18, DNALI1, HOATZ, DNAJA4, TSPAN19, TEKT1, MORN5, CFAP157, NWD1, SLC44A4,
NEK10, RP11-467J12.4, CFAP221, PLEKHG7, ADGB, ALOX15, WFDC6, CFAP53, DNAH7, CLIC6, CFAP57, TEKT4, SPEF2, APOBEC4, CCDC187, CATSPERD, TIPE1, ODAD3, VWA3B, ARMC3, DNAAF3, CCDC78, CFAP276, LRRC46, CCDC17,
WFDC2, RSPH10B2, LRRC23, CR392000.1, CFAP100, TTC21A, NHLRC4, TEKT2, DNAI1, C22orf15, LRRC43, CFAP206, PRDX5, LDLRAD1, CYP2B7P, RSPH1, RSPH10B, MAP3K19, CDHR4, CFAP99, LRRC10B, MUC15, WDR38, CXCL17, DNAAF8,
SLC22A4, CFAP44, LRRC71, C11orf97, MSMB, CFAP126, AGBL2, RP1, ZBBX, DHRS9, C1orf87, ECT2L, ST6GALNAC2, CCDC190, CFAP263, CYP2F1, CROCC2, DNAH6, DCDC2B, CD164L2, DNAH5, LOC102723475, DNAH9, TUBA4B, DRC3,
AGR3, CCDC60, DNAH3, DNAH12, CFAP46, ZMYND10, ALDH3B1, CFAP141, DYDC2, CFAP73, CABCOCO1, RSPH4A, ADH7, FOXJ1, IFT172, TMEM231, BPIFB1, DNAH10, DYNLRB2, CRACDL, CIMAP3, CFAP184, CFAP45, SPAG17, CAPSL,
KIF19, TSNAXIP1, ODAD4, FAM81B, CYP4B1, DRC7, ANKRD66, ODAD2, DTHD1, CACNG6, STOML3, SCGB3A1, CDHR3, C7orf57, CFAP70, GSTA2, ATP2C2, CFAP43, C11orf16, EFHB, DRC1, TTC29, TTLL9, PLEKHS1, AK7,
DNAH1, CCDC33, HYDIN, CFAP65, AQP5, CDS1, SPAG8, CIBAR2, DZIP1L, EFHC1, ROPN1L, CFAP52, SNTN, FHAD1, TSPAN1, SPAG6, VWA3A, CHST9, CFAP90, SAXO4, CFAP91, PRR29, PIERCE1, DYNLT4, FANK1
